negative regulation of mitotic chromosome condensation
Homo sapiens, Gene Ontology annotations

Any process that stops, prevents or reduces the frequency, rate or extent of mitotic chromosome condensation.

Identifier: GO:1905213
Parent terms: is a negative regulation of cell cycle process; is a negative regulation of chromosome condensation; is a regulation of mitotic chromosome condensation
Regulates: negatively regulates mitotic chromosome condensation
Aspect: biological process
Evidence codes: IDA direct assay; IMP mutant phenotype

Genes annotated directly (2):
- BAZ1B (bromodomain adjacent to zinc finger domain 1B): involved in, IDA PMID:15543136; IMP PMID:15543136
- SMARCA5 (SNF2 related chromatin remodeling ATPase 5): involved in, IDA PMID:15543136; IMP PMID:15543136

Complexes and other annotated entities (1):
- WICH chromatin remodelling complex: involved in, IDA PMID:15543136
